Phenotype: Anti-tissue transglutaminase antibody positivity
Species: Homo sapiens
Database: Human Phenotype Ontology gene annotations
Description: The presence of autoantibodies (immunoglobulins) in the serum that react against tissue transglutaminase.
Identifier: HP:0033563
Synonyms: Anti-tTG antibody positivity
Parent terms: is a Autoimmune antibody positivity
Child terms with annotated genes: Anti-endomysial antibody positivity (1)

Genes with this phenotype in their diseases (1):
- TRAF3 (TNF receptor associated factor 3): immunodeficiency 132B (OMIM:621096, 1/9)

Genes in whose patients this phenotype was looked for and not seen (1):
- FLT3LG (fms related receptor tyrosine kinase 3 ligand): immunodeficiency 125 (OMIM:620926, 0/1)

Further genes annotated to more specific terms (1):
AIRE
